# regulation of opsin-mediated signaling pathway

Organism: Macaca mulatta
Source: Gene Ontology annotations
Aspect: biological process
Evidence codes: IEA electronic annotation

Any process that modulates the frequency, rate or extent of opsin-mediated signaling.

Genes annotated directly: involved in, IEA (4):
- GRK1 (G protein-coupled receptor kinase 1)
- GUCY2D (guanylate cyclase 2D, retinal)
- NMT1 (N-myristoyltransferase 1)
- NMT2 (N-myristoyltransferase 2)

Further genes annotated to more specific terms (5):
GRK7 ARR3 SAG ARRB1 ARRB2

Identifier: GO:0022400
Synonyms: regulation of rhodopsin mediated signaling pathway; regulation of rhodopsin mediated signalling
Parent terms: is a regulation of G protein-coupled receptor signaling pathway; is a regulation of response to external stimulus
Regulates: regulates G protein-coupled opsin signaling pathway
Child terms with annotated genes: negative regulation of opsin-mediated signaling pathway (6)
